Factor: Arnt (aryl hydrocarbon receptor nuclear translocator)
Species: Mus musculus
Database: ChIP-Atlas target genes
Method: ChIP-seq peaks within 1 kb of the transcription start site, averaged over public experiments; at most 1,000 genes are listed

Genes ranked by mean peak score (1000):
Pgam1, Eno1, P4ha1, Fam162a, Mix23, Seh1l, Bnip3, Pgk1, Aldoa, Pdk1, Kdm3a, Pfkl, Alkbh5, Ldha, Ankrd37, Plod2, Higd1a, Pgm1, Rnf19a, Ier3, Egln1, Ero1a, Bsg, P4ha2, Gbe1,
Bnip3l, Clcn3, Rsbn1, Kmt2e, Ruvbl2, Gys1, Hikeshi, Hk2, Mettl23, Bhlhe40, G2e3, Gabpb2, Zfp292, Nampt, Mrpl45, Gapdh, Asph, Map3k1, Atxn7l2, Naa16, Mif, Sap30, Mthfd1l, Pfkfb3, Pkp2,
Lonp1, Catsperd, Mfsd8, Kdm4b, Pcgf5, Cbln3, Atp11b, Hilpda, Wsb1, Efna1, Tpi1, Plekha2, Tcp1, Mrpl18, P4hb, Triobp, Nadk2, Iba57, Ddit4, Ak4, Pkm, Vdac1, Me2, Ldc1, Rnf7,
Foxo3, Atr, 1700065D16Rik, Anxa2, Kmt5b, Galk1, Agbl5, Eid1, Pcm1, Naa80, Hk1, Hjurp, A730008H23Rik, Mpp2, Rnf217, Rbpj, Ccng2, Bhlhe41, Acp5, Dars1, Bcl7b, Bnip1, Cep295, Mt1, Spidr,
Trmo, Sf3b1, Eno2, Tnfaip3, Cyp1b1, Mbd3, Stc1, Dynll1, Srebf1, Tet2, Zfp609, Ufsp2, Cfap96, Narf, Bcar1, Ppp1r3c, Gpr39, Lekr1, Fzd7, Zfp653, Ntmt1, Tpd52, Strip1, Arrb1, Cdk4,
Ppp1r3e, Ifi211, Exoc7, Zfp446, Prelid2, Nup50, Gls, Map2k7, Gtf2e2, Vps37a, Cnot7, Loxl2, Tuba1b, Abhd18, Stt3b, Kdm2b, Fam117b, Lgals3, Arhgap29, Saysd1, Ppp1cb, Nos2, Jarid2, Eif1b, Mkrn1,
Gpr35, Pms2, Aimp2, Emsy, Vwa1, Gzf1, Serpine1, Phospho1, Insig2, Ifi204, Cd47, Sap18b, Sap18, Eif4ebp1, Kcnab2, Pvr, Noxo1, Gfer, Mllt10, Setd5, Rnmt, Mims1, Dbnl, Ttc41, Hsp90b1,
Tusc3, Maz, Vars1, D17H6S56E-5, Nek1, Cisd3, Ciart, Cripto, Phf10, Zfp607b, Yy1, Atp6v0d1, Metap1d, Dixdc1, Proser2, Msra, Srsf1, Ets1, Arid2, Uspl1, Acp6, Ncaph2, Lmf2, Fbxl15, Asmt,
Trappc5, Cavin3, Smtnl2, Srsf10, Helb, Jmy, Cyp2s1, Lmna, Arln, Usf2, Mettl21a, Krt19, Rassf1, Epm2a, Msi2, Tmem147, Cstf2, Dcaf11, Rer1, Morn1, Xpnpep1, Noct, Bmpr1a, Pcid2, Cul4a,
Llgl1, Snapin, Kdelr2, Ankzf1, Celf2, 4931429L15Rik, Mrpl49, Fau, Tomt, Lamtor1, Arih2, Nktr, Tcf25, Gas2, Fancf, Tbkbp1, Eif4a1, Hacd1, Ulk3, Fbxo42, Anln, Matcap2, Klhl2, Hey1, Rab24,
Prelid1, Dpf1, Prkab2, Mrs2, Atp5mc2, Tmem74b, Ubl7, Tfrc, Slc2a1, Tbl2, Zfp62, Ca12, Dazap1, Zbtb25, Zbtb1, Irf2bp2, Pnrc1, Gsk3b, Rab39a, Kdm2a, Pcyt1b, Mdm2, Hivep2, Vhl, Ier3ip1,
Tatdn1, Ndufb9, Dclk1, Ilrun, Sema4c, Clk3, Shroom4, Mat2b, Adh5, Vapb, Vdac3, Maff, Dck, Ten1, Acox1, Tom1, Anxa4, Rps3a1, Oasl1, Tsku, Rora, Dnajc21, Sertad1, Dph6, Eif5,
Atp7b, Alg11, Sdad1, Spg21, Siah2, Mrps33, Rad18, Vps8, Eed, Pgp, Hagh, Fahd1, Snrnp25, Mfap3, Fam114a2, Rcor2, Por, Hnrnpf, Fastk, Mrpl54, Dennd4b, Fbxo10, Hes1, Agpat5, Maml1,
Srp54a, Akap9, Ppme1, C2cd3, Sspn, Papss1, Maco1, Fosl2, Rps29, Nrf1, Rbfox2, Lsm12, Tiparp, Gpr146, Usp28, Entpd5, Bbof1, Trmt61a, Traf6, Klf13, Zranb3, R3hdm1, Ndrg1, Lrmda, Tpx2,
Setx, R3hcc1l, Sema4d, Sptbn4, Fnbp4, Soat1, Rbpms, Syce2, Abcc1, Vegfa, Safb2, Safb, Tmem33, Kmt2c, Piga, Rubcn, Mettl9, Uqcc6, Ttk, Tsnax, Ttc14, U2surp, Parp6, Prkd3, Utp11,
Spred2, Gmppa, Ythdf3, Atp7a, Eif2s2, Lrrc8a, Dusp1, Ing3, Cep170, Rnf145, Nphp3, Hdac4, Matr3, Gng2, Tlcd3a, Lrig1, Fez2, Myo1h, Clybl, Sccpdh, Rlf, Osgepl1, Cks2, Ca9, Glg1,
Syncrip, Sinhcaf, Szrd1, Tmco4, Slc25a36, Selenbp1, Ccdc126, Hip1, Slc16a6, Arsg, Eef2k, Dyrk1b, Mgarp, Tns3, Cln5, Dhrs7, Sun1, Mageb3, Ctdspl2, Ogt, Tmem170b, Whamm, Fam168a, Lamp1, Zcchc3,
Hexb, Dnajc16, Kat6b, Zscan22, Ubtd2, Ndufv3, E2f1, Asxl2, Tanc2, Capn5, Sh3gl1, Bbs5, Snx5, Mgme1, Rps11, Sipa1l3, Abcc10, Tinagl1, Adnp, Pdxp, Lrif1, Stip1, Lmln, Yif1b, Gnpnat1,
Atf3, Ddx55, Tmsb10, Rarg, Srd5a1, Nsun2, 1110002E22Rik, Dap, Stub1, Tmem97, Nufip1, Gpalpp1, Arrdc3, Thap7, Tmem269, Morf4l1, Zfp141, Tubb5, Ddah1, Zfp106, Rab6a, Zfp335, Fntb, Rell2, Hdac3,
Ccdc50, Trim69, Chac2, Nuf2, Tbrg1, Fam161a, Nfix, Sil1, Neurl2, Ctsa, Echdc1, Mphosph6, Cyp20a1, Vapa, Tmx4, Fzr1, Pim2, Adm2, Prkx, Usf1, Snapc1, Rad23b, Map2k1, Commd3, Sirt6,
Ppp1r3g, Ankrd24, Bax, Gpam, Tmem116, Erp29, Ptpn2, Slc2a3, Ttc9, Micos10, Fer, Fam3c, Slc37a4, Phf8, Rab17, Sdf2l1, Lpin1, Trio, Vamp2, Nr1d1, A2m, Stat6, Sde2, Sav1, Niban2,
Igf1r, Wdcp, Nfkbiz, Rabl6, Larp4, Gnpat, Fsaf1, Tbc1d1, Nr4a1, Dnaja3, Rap1gds1, Gphn, Atxn2l, Raph1, Tmem270, Caprin1, Zfp91, Lpxn, Tmem45a, Dtd1, Dot1l, Isg20, Slc67a2, Ap2a2, Slc29a2,
Nt5dc2, H2bc24, H2bc23, Uqcc5, Phtf1, Nedd4l, Fblim1, Sdr39u1, Tmem60, Phtf2, Dnajb2, Ybx1, Rnf128, Nars2, Ark2c, Zpbp2, Porcn, Canx, Cited2, Wdsub1, Trim65, Cbln1, Scrt2, Prkacb, Rhobtb1,
A930033H14Rik, Mmp27, Atp6v1h, Hnrnpm, Fer1l5, Mpp4, Zbtb8os, Galk2, Lss, Mideas, Spats1, Hsp90aa1, Phykpl, Atf7, Ppp1r3b, Khsrp, Agl, Plcxd2, Ddx52, Eif2ak4, Golga1, Elmo1, Golga7, Rraga, Gpr19,
Snupn, Fstl3, Rfx3, Map3k9, Gpr108, Vcpkmt, Nrn1, Endog, Pdk3, Zfp526, Mthfs, Lrrc58, Blm, Sema6b, Dynlt2a2, Dynlt2a3, Prdm4, Lrp1, Sema3e, Dpagt1, Chmp2a, Suco, Ywhag, Kank1, Cdkn2aip,
Osbpl5, Iffo2, Kctd16, Dcaf12, Trib3, Rpl5, Snx15, Vps13b, Pcx, Iars1, Hps1, Pfn2, Cfl1, Cfap144, Tcte3, Ermardl1, Ermardl2, Trip4, Tbc1d4, Bag6, Dnaaf2, Mthfsl, Smad3, Svil, Klf10,
Apln, Tex264, Wdr89, Trp53rka, Spc24, Dgat2, Cfap126, Pold3, Pde4a, Klc1, Sphk1, Hdlbp, Gna13, Dad1, Abhd4, Xpot, Gm20346, Jun, Eif4e, Nsun6, Arl5b, Pgbd1, Ttc16, Ptrh1, Ptprs,
Srprb, Sh2b2, Nisch, Med18, Lrriq3, Fpgt, Arf1, Zfp12, Pradc1, Cct7, Cbx5, Padi1, Ipmk, Pdpr, Ermard, Arf4, Gas2l3, Mtss1, Bcl2l11, Npm1, Nup58, Klk10, Plin2, Coq7, Tex30,
Lif, H3c15, H3c14, Polr3g, Mblac2, Cdk13, Trappc6a, Tnpo1, Bloc1s3, Dedd2, Hspa9, Uso1, G3bp2, Igsf23, Tubb4b, Ubtd1, Mms19, Csrnp1, Arhgap45, Cfap97, Rnf152, Snx18, Fbxo43, Spty2d1, Cox20,
Dctn1, Zfp729a, Pcbp1, Myc, Map3k8, Gm2237, Tube1, Gja1, Fam229b, Tsr3, Gnptg, Zfp507, Slc16a1, Ptk2, Actl10, Zmynd8, Tiam1, Oxld1, Ccdc137, Ssrp1, Sfi1, Rpl11, Ggact, Cmpk2, Cbx8,
Zfp729b, Syt17, Prxl2c, Glis3, Cnot4, Ahnak2, Dhodh, Znhit1, Plod3, Bmpr2, Hmgb2, Bag2, Pyroxd2, Thoc7, Gstm2, Cipc, 6430548M08Rik, Fbxw9, Mga, Lrrc51, Klhl9, Opa3, Rac3, Zfp395, Tomm70a,
Focad, Ubr5, Nme3, Cldn3, Msl3, Sart3, Iscu, Usp4, Acot2, Gid4, Prmt8, Raver1, Nt5c, Gigyf2, Avpi1, H2-T23, Tsc22d4, Fam169a, Zfp524, Fiz1, Pla2g12a, Zic2, Abhd10, Tpr, Odr4,
Susd6, Ampd3, Cers2, Anxa9, Zfand6, Dipk2a, Tubg2, Cpeb2, Ube2v1, Rabif, Prr12, Btbd3, Metrnl, Ube2t, Tshz1, Shtn1, Wdr90, Actr3, Flt1, Mettl25b, Isg20l2, Zfat, Pofut2, Pde2a, Usp53,
Sqle, Casc3, Ppia, Acp1, Arf6, Tpk1, Dennd4a, Card10, Ilf3, Hnrnpa1, H4c8, Gatd3a, Arfgef3, Crcp, Dip2c, Cysltr1, Tmed7, Ppp2r3a, Mia2, Eif1a, Tatdn2, Ptbp1, Gadd45g, Eif2s1, Atp6v1d,
Net1, Chka, Tfpi, Dusp5, Abca3, Abca17, Mex3d, H2ac19, H2ac18, Nabp1, Zfp280d, Thoc6, Hcfc1r1, Tnk2, Pdap1, Bud31, Wdr54, 1700003E16Rik, 1600014C23Rik, Tmem42, Lelp1, Rere, Syde2, Cdca4, Kcnn4,
Txnl1, Trappc10, Card14, Grhpr, Aurkb, Slc50a1, Osbpl3, Nab2, Dusp10, 1700056E22Rik, Srrm2, Pals2, Septin4, Cnnm4, Ablim1, Gramd4, Leng9, Fignl1, Ttc17, Kctd11, Nudt8, Get4, Wdr4, Ache, Hdgf,
Tomm6, Cflar, Prkar1b, Irx2, Dnaaf5, Cadm4, Tnpo3, H4c11, Aacs, Ubn2, Lcor, Cpped1, Septin11, Vstm5, Sh3glb1, Zfp143, Rad51, Ticrr, Tgfa, Ranbp2, Gcc2, Upp1, Rfx5, Gdi2, Stk17b,
Zfp738, Dtnb, Vps13d, Ralgds, Arih1, Ube2q1, Thbs1, Tut1, Tmem214, Ube2z, Sbf2, Ppp1ccb, Ppp1cc, Blcap, Tbc1d14, Sec61g, Retsat, Elmod3, Il6ra, Pacs1, Pate1, Eif5a, Ubap2l, Ltap1, Itgb7,
Dpp6, Ldah, Krtap10-34, Cyba, Afap1l1, Ovol1, Ppfia3, Ccin, Polr2e, Ap5b1, Rev1, Fbxl14, Me1, Cad, H4c6, Snrpd3, Gucd1, Tgif1, Mettl18, BC055324, Hif3a, Rnf181, Slc30a10, Shc1, Mmaa,
Zfp639, Cd81, Mad1l1, Usp37, Trmt6, Mcm8, Cnot9, Dcps, Npepps, Kdelr3, Trim45, Styxl1, Polr2d, Mdh2, Kcnc3, Ndrg2, Rps6ka4, Tssk6, Ndufa13, Slc27a3, Plpp2, Clpx, Ercc5, Rbbp4, Dag1
